# Leber congenital amaurosis 12

Organism: Rattus norvegicus
Source: Alliance of Genome Resources disease annotations
Evidence codes: IEA electronic annotation

A Leber congenital amaurosis that has material basis in mutation in the RD3 gene on chromosome 1q32.

Associated genes (1):
- Rd3 (RD3 regulator of GUCY2D): implicated via orthology, IEA based on RD3 (Hsa), Rd3 (Mmu)

Identifier: DOID:0110080
Synonyms: LCA12; RD3-RELATED CONDITION; Rod-cone dysplasia 2
Parent terms: is a autosomal recessive disease; is a Leber congenital amaurosis
